G protein-coupled adenosine receptor activity
Caenorhabditis elegans, Gene Ontology annotations

Combining with adenosine and transmitting the signal across the membrane by activating an associated G-protein; promotes the exchange of GDP for GTP on the alpha subunit of a heterotrimeric G-protein complex.

Identifier: GO:0001609
Synonyms: adenosine receptor activity, G protein coupled; adenosine receptor activity, G-protein coupled; G protein coupled adenosine receptor activity; G-protein coupled adenosine receptor activity; P1 receptor
Parent terms: is a G protein-coupled receptor activity
Aspect: molecular function
Evidence codes: IBA biological aspect of ancestor

Genes annotated directly: enables, IBA (5):
ador-1, K01A12.3, gtr-1, npr-36, F55D10.4
